Organism: Caenorhabditis elegans
Source: Gene Ontology annotations
Aspect: molecular function
Evidence codes: IBA biological aspect of ancestor; IDA direct assay; IEA electronic annotation

Genes annotated directly (2):
- feh-1 (Amyloid beta A4 precursor protein-binding family B member 2-like;Protein Fe65 homolog): enables, IDA PMID:11896189; IEA; IBA
- itm-2 (Integral membrane protein 2): enables, IBA

GO term: amyloid-beta binding
Binding to an amyloid-beta peptide/protein.
Identifier: GO:0001540
Synonyms: beta-amyloid binding
Parent terms: is a peptide binding
